Organism: Homo sapiens
Source: Probes & Drugs

Targets (5):
- CHRM1 (cholinergic receptor muscarinic 1): biochemical pActivity 6.47
- CHRM2 (cholinergic receptor muscarinic 2): biochemical pActivity 5.5
- CHRM3 (cholinergic receptor muscarinic 3): biochemical pActivity 5.5
- CHRM4 (cholinergic receptor muscarinic 4): biochemical pActivity 6.47
- CHRM5 (cholinergic receptor muscarinic 5): biochemical pActivity 6.47

Compound: ALVAMELINE
